# wing hinge

Organism: Drosophila melanogaster
Source: FlyBase phenotype annotations (phenotypic class, or the anatomical structure affected)

The small plates and sclerites at the proximal part of the wing lending support to the costal and radial veins.

Genes whose perturbation gives this phenotype (19):
- bi (bifid): bi<1> (heat sensitive) PMID:18171611
- Moe (Moesin): Moe<C858> PMID:16682173; Moe<C858>
- hth (homothorax): hth<100-1> (somatic clone) PMID:16778079; hth<Meis1-P2> (somatic clone) PMID:10704395
- D (Dichaete): D<5> PMID:10753518; D<4> PMID:10753518; D<6> PMID:10753518; 1 more
- Irk2 (Inwardly rectifying potassium channel 2): Irk2<G8696> PMID:22949619
- rn (rotund): rn<Δ2-2> PMID:12163403
- ds (dachsous): ds<38k> (posterior) PMID:15175250; ds<38k> PMID:15175250
- Med (Medea): Med<adro> (cell autonomous, somatic clone) PMID:15509768; Med<adro> (cell non-autonomous, somatic clone) PMID:15509768
- dsh (dishevelled): dsh<75> (dorsal, somatic clone)
- Dr (Drop): Dr<Δ68> (somatic clone) PMID:16093324
- wg (wingless): wg<spd-fg> PMID:12163403; wg<Act5C.PS> (ectopic) PMID:7789260; wg<Act5C.PS> (ectopic) PMID:15707896; 1 more
- nub (nubbin): nub<1> PMID:23811114; nub<2> PMID:12163403
- tsh (teashirt): tsh<ae-1> PMID:11681617
- Su(z)12 (Su(z)12): Su(z)12<daed> (cell non-autonomous, somatic clone) PMID:15509768
- tetra (tetraltera): tetra<1> (ventral)
- path (pathetic): Pth<1> (ectopic) PMID:10519069
- Poxn (Pox neuro): Poxn<70> PMID:11277402; Poxn<ΔM22-B5> PMID:12421707
- speck (speck): speck<MB02738> PMID:32709620; speck<35A> PMID:32709620; speck<47B> PMID:32709620; 3 more
- Sox15 (Sox box protein 15): Sox15<4AA> PMID:19232522; Sox15<KG09145> PMID:19176582

Further genes annotated to more specific terms (23):
- Alu (Alula)
- ara (araucan)
- arm (armadillo)
- brk (brinker)
- Bx (Beadex)
- ci (cubitus interruptus)
- Ddc (Dopa decarboxylase)
- dpp (decapentaplegic)
- droopy (droopy)
- elA (elbow A)
- elB (elbow B)
- en (engrailed)
- HDAC1 (Histone deacetylase 1)
- jing (jing)
- mirr (mirror)
- Prl (Proxless)
- Psc (Posterior sex combs)
- Ras64B (Ras oncogene at 64B)
- sgg (shaggy)
- tup (tailup)
- Ubx (Ultrabithorax)
- vg (vestigial)
- zfh2 (Zn finger homeodomain 2)

Identifier: FBbt:00004731
Parent terms: is a multi-tissue structure; part of wing
Child terms with annotated genes: tegula (3); wing sclerite (11); axillary cord (2); axillary pouch (2); alar lobe (25)
